# positive regulation of Notch signaling pathway (GO:0045747)

Organism: Danio rerio
Source: FishEnrichr library GO Biological Process 2018
Set type: genes annotated to a Gene Ontology biological process

Genes (11):
- epb41l5 (erythrocyte membrane protein band 4.1 like 5)
- LOC799194
- angptl1a (angiopoietin like 1a)
- poglut1 (protein O-glucosyltransferase 1)
- tspan5a (tetraspanin 5a)
- bmp2k (BMP2 inducible kinase)
- rmp64 (ribonuclease MRP subunit p64)
- asb11 (ankyrin repeat and SOCS box containing 11)
- tspan5b (tetraspanin 5b)
- mib1 (MIB E3 ubiquitin protein ligase 1)
- angptl2b (angiopoietin like 2b)
